Gene set: glyburide CTD 00006024
Species: Homo sapiens
Database: Enrichr library DSigDB
Set type: genes related to a drug: targets, kinase assay hits, perturbation signatures and literature links
Resource: http://tanlab.ucdenver.edu/DSigDB/DSigDBv1.0/

Genes (22):
ABCB1, ABCB11, ABCC1, AHR, ALB, APOA1, CFTR, CYP1A1, CYP2C19, CYP2C9, CYP2D6, CYP3A4, INS, IRS1, KCNH2, KCNJ8, KCNK18, LYZ, PPARG, SLCO1B1, SLCO1B3, SLCO2B1
